Organism: Homo sapiens
Source: Human Phenotype Ontology gene annotations

Genes with this phenotype in their diseases (1):
- HLA-B (major histocompatibility complex, class I, B): Reactive arthritis (ORPHA:29207, occasional)

Phenotype: Balanitis
Inflammation of glans penis
Identifier: HP:0034438
Parent terms: is a Abnormal penis morphology
